Transcription factor: ISX (intestine specific homeobox)
Species: Homo sapiens
Database: ChEA3, Enrichr query co-occurrence library
Content: the 300 genes that most often appear with the factor in gene lists submitted for enrichment analysis

Co-occurring genes (299):
VSIG2, PTP4A3, CXCL10, TSPAN8, ADRA2A, SLC26A3, FOXA1, AURKB, CDH17, DDC, HMGCS2, OLFM4, TINAGL1, KRT20, MEP1A, PMEL, PAEP, CDH19, CDX2, APOB, BHLHE40, DLEC1, SOAT2, VIL1, GCNT3,
ANXA13, HNF4G, HNF4A, PCDHB16, PCK1, TMPRSS2, FOS, KLF5, TMEM45B, S100G, TRPM2, PCSK1, CAPN13, HOOK2, CADM1, CREB3L3, PRR15L, LGALS12, PLPPR3, ABCB1, RGS18, TSPAN1, PRKCSH, HSD17B2, EGR1,
GPRC5A, HEPACAM2, CHD6, ADH7, FXYD3, AGR2, TFF3, CYP21A2, PSMA7, ABCG2, GDF15, ELF3, NR3C2, DSC3, SGK3, NR5A2, PRDM1, LPAR1, HKDC1, SPINK1, PPP1R1B, FOXQ1, NR1I2, NCOA3, MELTF,
PRUNE2, EFNA2, ACE2, GUCA2B, CA4, GATA4, TTR, MME, PPARGC1A, CDHR1, MEP1B, PPARG, ALDOB, MPP2, DUSP6, CFTR, TMIGD1, AOC1, HOOK1, LHFPL3, GUCY2C, CSTB, ONECUT2, SLC5A1, GPX2,
LCN2, MRTFA, SPINK4, NR1H4, CELSR1, DNPEP, FMO4, EPS8L3, DPP4, RASSF6, CHGA, MUC13, MYO5B, GATA3, TINAG, SULT1C4, RNF186, PXDN, ARID5B, IGFBP3, CDKN1A, KLF4, RAB3B, SELENOP, SERPINB8,
PRKG2, SOX6, ANPEP, MYO1A, BCAS1, ACP3, GATA6, PLXNA2, DPYD, PDHX, CLRN3, MOGAT2, ASIC2, SOX9, SLC6A19, HHAT, PTGS2, CACNA1A, USH1C, OPCML, ESR1, ALDH1A1, CXXC1, BMPER, HABP2,
PTPRN2, EHF, PITX2, SLC10A2, C1QTNF1, GRIN2A, CLIC6, CHGB, CLDN3, SPDEF, KCNMB3, APOA1, KRT19, ELMO1, BMP2, GATA5, LGALS13, RORA, PDE9A, THBS1, CHEK2, LGR5, SCIN, SCGN, THRB,
LGALSL, ANXA1, IYD, DPP10, LAMB3, SLC2A2, CPAMD8, ASCL2, GPM6A, CPM, DSP, LGALS3, LAMC2, LRRC66, DNAH5, SYT4, TFCP2L1, TM4SF20, AUTS2, FBF1, CNTNAP2, FABP1, ETS1, LMO7, NRXN1,
IHH, ARL14, CADPS2, GABRB3, FOXA3, RUNX1, SLC44A4, GPA33, ATF3, MAFB, NFIA, AREG, GREB1, RORC, NCKAP5, REG4, TENM4, ROBO1, ADTRP, FOXA2, SHOX2, ANKS4B, TRIM29, INHBA, ESRRG,
SEMA6D, GUCA2A, UGT2A3, ARRDC4, KIRREL3, EPCAM, CCDC68, SULF1, KIF26B, MT-TP, MNX1, CHN2, HPGD, IER3, MYO7B, TCF7L2, PROX1, MECOM, SLC7A11, VAV3, PTPRD, MGAM, ZG16, UNC5D, AGXT,
TMCC3, EDIL3, GPD1, LIPH, TRPM3, ALPI, CUBN, PAX5, CDKN2B, REXO2, LRCH4, SLC6A4, DIO2, LRIG1, ITLN1, SLC38A11, CPA4, LEF1, CPE, SLC8A1, SLC3A1, UBD, LAMA4, SLC30A10, LHX2,
PDGFB, SLC44A3, JUN, TM6SF2, CLDN8, LMX1A, FEV, HOPX, TFEC, FCGBP, FZR1, MGAT4C, ABAT, TRIM31, DUSP5, KIF5C, CNKSR2, MLF2, DMBT1, BARX2, HNF1B, SLC15A1, CTSE, INSM1
